# PITUITARY GLAND TUMOR CELL

Organism: Homo sapiens
Source: Enrichr library TISSUES Curated 2025
Set type: genes or proteins expressed in a tissue or cell type
Resource: https://tissues.jensenlab.org/Search

Genes (28):
AAMDC, ACAP1, ARHGAP5, COMMD10, COX16, DDX46, EIF3K, FKBP7, GTF2H2, IL36A, LILRA4, MRPL42, MRPS18B, MRPS33, NNAT, OCIAD1, OLA1, PRKAR1B, PTTG1, PTTG2, RNFT1, RWDD1, SAR1B, SGPL1, TMEM14A,
TRAPPC4, WDR83OS, ZNF432
